Organism: Canis lupus familiaris
Source: Gene Ontology annotations
Aspect: biological process
Evidence codes: IBA biological aspect of ancestor; IEA electronic annotation; ISS sequence or structural similarity

Genes annotated directly (4):
- NREP (neuronal regeneration related protein): involved in, IBA; IEA
- PALS1 (protein associated with LIN7 1, MAGUK p55 family member): involved in, IEA; ISS
- TGFBR3: involved in, IBA; IEA
- GLG1 (golgi glycoprotein 1): involved in, IBA

Genes annotated directly: involved in, IEA (9):
ENG, ITGA3, LATS1, LATS2, LOC609612, SMAD7, SOX11, TRIM33, ZNF703

Further genes annotated to more specific terms (54):
A0A8I3P1R1 ADAMTSL2 ASPN BAMBI BCL9L CD109 CDKN2B CIDEA CILP CITED2 CREBBP EMILIN1 EP300 FAM89B FBN1 FBN2 FERMT1 FLCN GDF15 HIPK2 HTRA3 IL17RD ING2 LDLRAD4 LEMD3
LOC119877302 LOC612523 LRG1 MEN1 MYOCD NRROS PDPK1 PIN1 PMEPA1 PRDM16 RNF111 SKI SKIL SKOR2 SMAD4 SMAD6 SMURF1 SPRED1 SPRED2 STK11 STRAP STUB1 THBS1 TSC22D1 USP15
VASN WFIKKN1 WFIKKN2 ZBTB7A

GO term: regulation of transforming growth factor beta receptor signaling pathway
Any process that modulates the frequency, rate or extent of activity of any TGF-beta receptor signaling pathway.
Identifier: GO:0017015
Synonyms: regulation of TGF-beta receptor signaling pathway; regulation of TGFbeta receptor signaling pathway; regulation of transforming growth factor beta receptor signalling pathway
Parent terms: is a regulation of transmembrane receptor protein serine/threonine kinase signaling pathway; is a regulation of cellular response to transforming growth factor beta stimulus
Regulates: regulates transforming growth factor beta receptor signaling pathway
Child terms with annotated genes: positive regulation of transforming growth factor beta receptor signaling pathway (19); negative regulation of transforming growth factor beta receptor signaling pathway (36)
